Organism: Mus musculus
Source: singleCellBase
Tissue: Thymocyte

Markers, PMID 31792212 (2):
Ccl21a, Gcm2

Cell type: Parathyroid, Thymocyte
Papers: Myc controls a distinct transcriptional program in fetal thymic epithelial cells that determines thymus growth
